Organism: Mus musculus
Source: miEAA, GO Annotations indirect mature

microRNAs (3):
mmu-miR-3074-2-3p, mmu-miR-30e-5p, mmu-miR-758-3p

microRNA set: activin receptor binding (GO:0070697)
